# MEDI-500

Organism: Homo sapiens
Source: DGIdb

Targets (4):
- TRAC (T cell receptor alpha constant): inhibitor; ChEMBL
- TRAV29DV5 (T cell receptor alpha variable 29/delta variable 5): inhibitor; ChEMBL
- TRBV7-9 (T cell receptor beta variable 7-9): inhibitor; ChEMBL
- TRGV3 (T cell receptor gamma variable 3): inhibitor; ChEMBL
